biotin-protein ligase activity (GO:0018271)
Mus musculus, miEAA, GO Annotations indirect mature

microRNAs (10):
- mmu-miR-223-3p
- mmu-miR-2861
- mmu-miR-3091-3p
- mmu-miR-3104-3p
- mmu-miR-344f-5p
- mmu-miR-3473c
- mmu-miR-452-3p
- mmu-miR-691
- mmu-miR-743a-3p
- mmu-miR-743b-3p
